ZNF281 (Homo sapiens): relations recorded in curated interaction databases

ZNF281 interacts with ABTB2 (BioGRID) [PMID 33961781]; APEX1 (BioGRID) [PMID 28986522, 34079125]; AR (IntAct/BioGRID) [PMID 33640491]; ASF1A (BioGRID) [PMID 34079125]; ATRX (BioGRID) [PMID 34780483]; B2M (IntAct) [PMID 28169297]; BCAR1 (BioGRID) [PMID 33001583]; BCOR (IntAct/BioGRID) [PMID 27505670]; BRD1 (BioGRID) [PMID 31753913]; BRD3 (BioGRID) [PMID 30554943]; BRD4 (BioGRID) [PMID 30554943]; C6orf141 (IntAct/BioGRID) [PMID 28514442, 33961781]; CAPZB (BioGRID) [PMID 35271311]; CBX3 (BioGRID) [PMID 34079125]; CCL22 (IntAct) [PMID 33179750]; CCL24 (IntAct) [PMID 33179750]; CD247 (IntAct/BioGRID) [PMID 21988832]; CDC16 (IntAct/BioGRID) [PMID 28514442, 33961781]; CDK7 (IntAct/BioGRID) [PMID 29568061]; CDK8 (IntAct/BioGRID) [PMID 29568061]; CFAP184 (BioGRID) [PMID 33961781]; CFTR (IntAct) [PMID 26618866, 36012204]; CHMP4B (IntAct/BioGRID) [PMID 26496610]; CIT (BioGRID) [PMID 31586073]; COIL (BioGRID) [PMID 34079125].
ZNF281 interacts with CSNK2A2 (BioGRID) [PMID 35271311]; CXCL5 (IntAct) [PMID 33179750]; DRC3 (BioGRID) [PMID 33961781]; EGLN1 (IntAct/BioGRID) [PMID 21988832]; EGLN3 (BioGRID) [PMID 26972000]; ELAVL1 (BioGRID) [PMID 19322201]; ELF2 (IntAct/BioGRID) [PMID 35140242]; ELF5 (IntAct/BioGRID) [PMID 35140242]; ELK3 (IntAct/BioGRID) [PMID 35140242]; EMSY (BioGRID) [PMID 26841866]; ERG (IntAct/BioGRID) [PMID 35140242]; ESR1 (IntAct/BioGRID) [PMID 31527615]; ESR2 (BioGRID) [PMID 29509190]; EZH2 (BioGRID) [PMID 27634302]; FBL (BioGRID) [PMID 26186194, 33961781]; FBXO38 (BioGRID) [PMID 30804394]; FBXW11 (BioGRID) [PMID 25515538, 29179460]; FEV (IntAct/BioGRID) [PMID 35140242]; FHIP1B (IntAct) [PMID 34882091]; FOXL1 (IntAct/BioGRID) [PMID 35140242]; GATA2 (IntAct/BioGRID) [PMID 35140242]; GATA3 (IntAct/BioGRID) [PMID 35140242]; GATA4 (BioGRID) [PMID 35182466]; GATAD1 (BioGRID) [PMID 26841866]; GOLGA5 (IntAct/BioGRID) [PMID 26496610].
ZNF281 interacts with GPRIN1 (IntAct/BioGRID) [PMID 26496610]; GRHL1 (IntAct) [PMID 35013237]; GSK3B (BioGRID) [PMID 29179460]; GUSBP5 (BioGRID) [PMID 33961781]; H2BC10 (BioGRID) [PMID 34079125]; H2BC4 (BioGRID) [PMID 34079125]; H2BC6 (BioGRID) [PMID 34079125]; H2BC7 (BioGRID) [PMID 34079125]; H2BC8 (BioGRID) [PMID 34079125]; H3-3A (BioGRID) [PMID 36089195]; H3-3B (BioGRID) [PMID 36089195]; H3C1 (IntAct/BioGRID) [PMID 29568061, 36089195]; H3C10 (IntAct/BioGRID) [PMID 29568061, 36089195]; H3C11 (IntAct/BioGRID) [PMID 29568061, 36089195]; H3C12 (IntAct/BioGRID) [PMID 29568061, 36089195]; H3C2 (IntAct/BioGRID) [PMID 29568061, 36089195]; H3C3 (IntAct/BioGRID) [PMID 29568061, 36089195]; H3C4 (IntAct/BioGRID) [PMID 29568061, 36089195]; H3C6 (IntAct/BioGRID) [PMID 29568061, 36089195]; H3C7 (IntAct/BioGRID) [PMID 29568061, 36089195]; H3C8 (IntAct/BioGRID) [PMID 29568061, 36089195]; H4C1 (BioGRID) [PMID 30804502]; H4C11 (BioGRID) [PMID 30804502]; H4C12 (BioGRID) [PMID 30804502]; H4C13 (BioGRID) [PMID 30804502].
ZNF281 interacts with H4C14 (BioGRID) [PMID 30804502]; H4C15 (BioGRID) [PMID 30804502]; H4C16 (BioGRID) [PMID 30804502]; H4C2 (BioGRID) [PMID 30804502]; H4C3 (BioGRID) [PMID 30804502]; H4C4 (BioGRID) [PMID 30804502]; H4C5 (BioGRID) [PMID 30804502]; H4C6 (BioGRID) [PMID 30804502]; H4C8 (BioGRID) [PMID 30804502]; H4C9 (BioGRID) [PMID 30804502]; HIPK4 (IntAct/BioGRID) [PMID 23602568]; HNF1B (IntAct/BioGRID) [PMID 35140242]; HNF4A (BIND/IntAct/BioGRID) [PMID 14988562, 35140242]; HTT (IntAct) [PMID 32814053]; IL12B (IntAct) [PMID 33179750]; IL13RA2 (BioGRID) [PMID 33961781]; IL17F (IntAct) [PMID 33179750]; IL20 (IntAct) [PMID 33179750]; IL21 (IntAct) [PMID 33179750]; IL23A (IntAct) [PMID 33179750]; IL25 (IntAct) [PMID 33179750]; IL31 (IntAct) [PMID 33179750]; ISG15 (BioGRID) [PMID 16009940]; KCNAB2 (IntAct/BioGRID) [PMID 26496610]; KDF1 (BioGRID) [PMID 32239614].
ZNF281 interacts with KDM6A (BioGRID) [PMID 17761849]; KIF20A (BioGRID) [PMID 31586073]; KIF21B (IntAct/BioGRID) [PMID 26496610]; KLF12 (IntAct/BioGRID) [PMID 35140242]; KLF15 (IntAct/BioGRID) [PMID 35140242]; KLF16 (IntAct/BioGRID) [PMID 35140242]; KLF3 (IntAct/BioGRID) [PMID 35140242]; KLF4 (IntAct/BioGRID) [PMID 35140242]; KLF5 (IntAct/BioGRID) [PMID 35140242]; KLF8 (IntAct/BioGRID) [PMID 35140242]; L3MBTL1 (IntAct/BioGRID) [PMID 27705803, 28514442, 33961781]; LMBR1L (BioGRID) [PMID 31073040]; LMNA (IntAct/BioGRID) [PMID 29568061, 34079125]; LPXN (IntAct/BioGRID) [PMID 28514442, 33961781]; MAD2L2 (IntAct/BioGRID) [PMID 29656893]; MAGED2 (IntAct/BioGRID) [PMID 26496610]; MAPK6 (IntAct/BioGRID) [PMID 26972000]; MECOM (BioGRID) [PMID 23858473]; MED1 (BioGRID) [PMID 22939629]; MED19 (IntAct) [PMID 15175163]; MGARP (BioGRID) [PMID 33961781]; MICALL2 (IntAct/BioGRID) [PMID 26496610]; MLKL (IntAct/BioGRID) [PMID 26496610]; MMS19 (BioGRID) [PMID 22678362]; MYB (IntAct/BioGRID) [PMID 35140242].
ZNF281 interacts with MYC (IntAct/BioGRID) [PMID 17314511, 29467282, 30415952]; MYOD1 (IntAct/BioGRID) [PMID 35140242]; NAA40 (BioGRID) [PMID 33916271]; NANOG (BioGRID) [PMID 18757296, 26687479]; NEUROG3 (BioGRID) [PMID 33961781]; NFIA (IntAct/BioGRID) [PMID 35140242]; NFIB (IntAct/BioGRID) [PMID 35140242]; NFIC (IntAct/BioGRID) [PMID 35140242]; NFIX (IntAct/BioGRID) [PMID 35140242]; NIPSNAP1 (IntAct/BioGRID) [PMID 26496610]; NR3C1 (BioGRID) [PMID 31182584]; NUP43 (BioGRID) [PMID 37689310]; NXF1 (BioGRID) [PMID 22658674]; OLFM4 (BioGRID) [PMID 26186194, 33961781]; OPTN (IntAct) [PMID 32814053]; OSBPL5 (IntAct/BioGRID) [PMID 26496610]; PARP1 (BioGRID) [PMID 34079125]; PAX6 (IntAct/BioGRID) [PMID 35140242]; PAX7 (IntAct/BioGRID) [PMID 35140242]; PCBP1 (BioGRID) [PMID 27684187]; PDIA6 (IntAct/BioGRID) [PMID 30021884]; PHF12 (BioGRID) [PMID 26841866]; PHIP (BioGRID) [PMID 31753913]; PIK3R3 (IntAct/BioGRID) [PMID 25814554]; PLEKHA4 (BioGRID) [PMID 31091453].
ZNF281 interacts with PML (BioGRID) [PMID 34795231]; POLR1G (BioGRID) [PMID 34079125]; POU5F1 (BioGRID) [PMID 18757296]; PPP1R15A (IntAct) [PMID 29109149]; PRCC (IntAct/BioGRID) [PMID 26496610]; PTH2R (BioGRID) [PMID 33961781]; RC3H2 (BioGRID) [PMID 30209976]; RFPL4B (BioGRID) [PMID 26186194, 33961781]; RIPK4 (IntAct/BioGRID) [PMID 26972000]; RNF4 (BioGRID) [PMID 29180619]; RNF41 (BioGRID) [PMID 29560723]; SKP2 (BioGRID) [PMID 33961781]; SLX4 (BioGRID) [PMID 37071664]; SMC5 (IntAct) [PMID 36373674]; SNRNP40 (BioGRID) [PMID 37689310]; SOX10 (IntAct/BioGRID) [PMID 35140242]; SOX15 (IntAct/BioGRID) [PMID 35140242]; SOX17 (IntAct/BioGRID) [PMID 35140242]; SOX2 (IntAct/BioGRID) [PMID 18757296, 28794006, 35140242]; SOX6 (IntAct/BioGRID) [PMID 35140242]; SOX9 (IntAct/BioGRID) [PMID 35140242]; SP100 (BioGRID) [PMID 31753913]; SP7 (IntAct/BioGRID) [PMID 35140242]; SPRTN (BioGRID) [PMID 33567341]; STAG1 (IntAct) [PMID 29867216].
ZNF281 interacts with STAG2 (IntAct) [PMID 29867216]; STAT3 (IntAct/BioGRID) [PMID 25814554]; STAU1 (BioGRID) [PMID 36232890]; SUZ12 (BioGRID) [PMID 27634302]; TAP2 (IntAct/BioGRID) [PMID 26496610]; TBXT (IntAct/BioGRID) [PMID 35140242]; TDRKH (BioGRID) [PMID 33961781]; TEAD1 (IntAct/BioGRID) [PMID 35140242]; TERF1 (BioGRID) [PMID 20811636]; TERF2 (BioGRID) [PMID 20811636]; TERF2IP (BioGRID) [PMID 34079125]; THSD4 (BioGRID) [PMID 33961781]; TIPARP (BioGRID) [PMID 35439318]; TLE3 (BioGRID) [PMID 37689310]; TLK2 (IntAct) [PMID 33323470]; TLX1 (IntAct/BioGRID) [PMID 35140242]; TLX2 (IntAct/BioGRID) [PMID 35140242]; TLX3 (IntAct/BioGRID) [PMID 35140242]; TRIM37 (BioGRID) [PMID 32908313]; TRIM66 (BioGRID) [PMID 31753913]; TUBA1A (IntAct) [PMID 27291054]; TUBB3 (IntAct) [PMID 27291054]; USP10 (BioGRID) [PMID 22939629]; USP53 (BioGRID) [PMID 35654790]; WDCP (IntAct/BioGRID) [PMID 26496610].
ZNF281 interacts with XRCC6 (BioGRID) [PMID 30585729]; ZBTB16 (BioGRID) [PMID 21988832]; ZBTB38 (BioGRID) [PMID 29490077]; ZNF131 (BioGRID) [PMID 26841866]; ZNF330 (BioGRID) [PMID 34079125]; ZNF644 (IntAct/BioGRID) [PMID 26496610]; ZRANB1 (BioGRID) [PMID 35944360].
ZNF281 is in a complex with ASH2L (CORUM) [PMID 17761849]; KDM6A (CORUM) [PMID 17761849]; KMT2C (CORUM) [PMID 17761849]; KMT2D (CORUM) [PMID 17761849]; N4BP2 (CORUM) [PMID 17761849]; NCOA6 (CORUM) [PMID 17761849]; PAXIP1 (CORUM) [PMID 17761849]; PPP6R3 (CORUM) [PMID 17761849]; PROSER1 (CORUM) [PMID 17761849]; RBBP5 (CORUM) [PMID 17761849]; WDR5 (CORUM) [PMID 17761849].